xenophagy
Rattus norvegicus, Gene Ontology annotations

The selective degradation of intracellular pathogen or some part of an intracellular pathogen (e.g. viral capsid) by macroautophagy.

Identifier: GO:0098792
Parent terms: is a macroautophagy; part of defense response to other organism
Aspect: biological process
Evidence codes: ISO sequence orthology; ISS sequence or structural similarity

Genes annotated directly (5):
- Atg16l1 (autophagy related 16-like 1): acts upstream of or within, ISO
- Wipi2 (WD repeat domain, phosphoinositide interacting 2): acts upstream of or within, ISO
- Lgals8 (galectin 8): involved in, ISS; ISO
- Calcoco2 (calcium binding and coiled-coil domain 2): involved in, ISO
- Rnf213 (ring finger protein 213): involved in, ISO
